Compound: PD232651
Species: Homo sapiens
Database: Probes & Drugs

Targets (8):
- SMN1 (survival of motor neuron 1, telomeric): biochemical pActivity 4.8
- RAB9A (RAB9A, member RAS oncogene family): biochemical pActivity 5.65
- FTL (ferritin light chain): biochemical pActivity 4.6
- NPC1 (NPC intracellular cholesterol transporter 1): biochemical pActivity 5.5
- RORC (RAR related orphan receptor C): biochemical pActivity 4.6
- MEN1 (menin 1): biochemical pActivity 4.75
- MAPT (microtubule associated protein tau): biochemical pActivity 4.7
- KMT2A (lysine methyltransferase 2A): biochemical pActivity 4.75
